Compounds and their targets, Probes & Drugs
Organism: Homo sapiens

PD225224: TGM2 (covalent; biochemical pActivity 5.06)
PD137919: TGM2 (covalent; biochemical pActivity 5.1)
PD225246: TGM2 (covalent; biochemical pActivity 5.1)
PD137933: TGM2 (covalent; biochemical pActivity 5.11)
PD137881: TGM2 (covalent; biochemical pActivity 5.12)
PD137945: TGM2 (covalent; biochemical pActivity 5.12)
TG2 inhibitor VA4: TGM2 (covalent; biochemical pActivity 5.15)
PD137949: TGM2 (covalent; biochemical pActivity 5.15)
PD137563: TGM2 (covalent; biochemical pActivity 5.17)
PD137943: TGM2 (covalent; biochemical pActivity 5.17)
PD139773: TGM2 (covalent; biochemical pActivity 5.17); F13A1 (covalent)
PD137500: TGM2 (covalent; biochemical pActivity 5.18)
PD137514: TGM2 (covalent; biochemical pActivity 5.19)
PD225264: TGM2 (covalent; biochemical pActivity 5.21)
PD138228: TGM2 (covalent; biochemical pActivity 5.24)
PD137875: TGM2 (covalent; biochemical pActivity 5.25)
PD225254: TGM2 (covalent; biochemical pActivity 5.28)
PD225232: TGM2 (covalent; biochemical pActivity 5.29)
PD138230: TGM2 (covalent; biochemical pActivity 5.3)
PD139707: TGM2 (covalent; biochemical pActivity 5.3)
PD225258: TGM2 (covalent; biochemical pActivity 5.31)
PD225266: TGM2 (covalent; biochemical pActivity 5.34)
PD137925: TGM2 (covalent; biochemical pActivity 5.35)
PD225256: TGM2 (covalent; biochemical pActivity 5.38)
PD225250: TGM2 (covalent; biochemical pActivity 5.39)
PD235429: TGM2 (covalent; biochemical pActivity 5.4)
PD139854: TGM2 (covalent; biochemical pActivity 5.42)
N-(3-Bromophenyl)acrylamide: TGM2 (covalent; biochemical pActivity 5.52)
PD225252: TGM2 (covalent; biochemical pActivity 5.55)
PD225276: TGM2 (covalent; biochemical pActivity 5.55)
PD139590: TGM2 (covalent; biochemical pActivity 5.55); F13A1 (covalent)
PD225272: TGM2 (covalent; biochemical pActivity 5.57)
PD137897: TGM2 (covalent; biochemical pActivity 5.59)
PD138220: TGM2 (covalent; biochemical pActivity 5.59)
PD137951: TGM2 (covalent; biochemical pActivity 5.6)
PD138226: TGM2 (covalent; biochemical pActivity 5.61)
PD235428: TGM2 (covalent; biochemical pActivity 5.63)
PD138224: TGM2 (covalent; biochemical pActivity 5.7)
PD235426: TGM2 (covalent; biochemical pActivity 5.71)
PD137939: TGM2 (covalent; biochemical pActivity 5.77)
